Folate Metabolism(Homo sapiens)
Homo sapiens, Harmonizome dataset WikiPathways Pathways 2014

Link: http://www.wikipathways.org/instance/WP176_r82704
Set type: pathway

Genes (70):
ABCA1 AHCY ALB APOA1 APOB CAT CBS CCL2 CRP CSF1 CTH DHFR F2 F7 FLAD1 FOLR1 FOLR2 FOLR3 GART GPX1 GPX2 GPX3 GPX4 GPX6 HBA1
HBA2 HBB ICAM1 IFNG IL1B IL2 IL4 IL6 INS INSR IZUMO1R LDLR LOC100129518 MAT1A MPO MTHFD1 MTHFD2 MTHFR MTHFS MTR MTRR NFKB1 NFKB2 PLAT PLG
RELA RFK SAA1 SAA2 SAA2-SAA4 SAA3P SAA4 SCARB1 SERPINA3 SERPINE1 SHMT1 SHMT2 SLC19A1 SLC46A1 SOD1 SOD2 SOD3 ST20-MTHFS TNF TP53
